Organism: Homo sapiens
Source: miEAA, GO Annotations indirect mature

microRNAs (146):
hsa-let-7b-5p hsa-miR-1-5p hsa-miR-101-3p hsa-miR-1206 hsa-miR-1250-3p hsa-miR-1273h-3p hsa-miR-128-3p hsa-miR-1298-5p hsa-miR-1305 hsa-miR-130a-3p hsa-miR-130b-3p hsa-miR-137-3p hsa-miR-141-3p hsa-miR-145-5p hsa-miR-148b-3p hsa-miR-153-5p hsa-miR-154-3p hsa-miR-15a-5p hsa-miR-15b-5p hsa-miR-16-2-3p hsa-miR-16-5p hsa-miR-182-5p hsa-miR-18a-5p hsa-miR-1915-5p hsa-miR-192-5p
hsa-miR-195-3p hsa-miR-195-5p hsa-miR-19a-3p hsa-miR-19b-3p hsa-miR-200a-3p hsa-miR-218-5p hsa-miR-2276-3p hsa-miR-26a-5p hsa-miR-26b-3p hsa-miR-26b-5p hsa-miR-27a-3p hsa-miR-297 hsa-miR-299-3p hsa-miR-29a-3p hsa-miR-29b-3p hsa-miR-29c-3p hsa-miR-301a-3p hsa-miR-301b-3p hsa-miR-302c-5p hsa-miR-30a-5p hsa-miR-30c-5p hsa-miR-30e-5p hsa-miR-3127-3p hsa-miR-3149 hsa-miR-3157-3p
hsa-miR-3166 hsa-miR-3190-3p hsa-miR-338-3p hsa-miR-33a-5p hsa-miR-34c-5p hsa-miR-3609 hsa-miR-3613-5p hsa-miR-3658 hsa-miR-3666 hsa-miR-3667-3p hsa-miR-3677-5p hsa-miR-3678-3p hsa-miR-3690 hsa-miR-382-3p hsa-miR-3912-3p hsa-miR-3926 hsa-miR-424-5p hsa-miR-4295 hsa-miR-4312 hsa-miR-4477a hsa-miR-4491 hsa-miR-4506 hsa-miR-451b hsa-miR-4527 hsa-miR-454-3p
hsa-miR-4635 hsa-miR-4638-3p hsa-miR-4657 hsa-miR-4698 hsa-miR-4719 hsa-miR-4720-3p hsa-miR-4729 hsa-miR-4761-5p hsa-miR-4771 hsa-miR-4772-3p hsa-miR-4781-3p hsa-miR-4793-5p hsa-miR-4796-3p hsa-miR-4804-3p hsa-miR-487a-3p hsa-miR-494-3p hsa-miR-495-5p hsa-miR-497-5p hsa-miR-500a-5p hsa-miR-510-3p hsa-miR-518a-5p hsa-miR-519a-3p hsa-miR-519b-3p hsa-miR-519c-3p hsa-miR-520d-5p
hsa-miR-520g-3p hsa-miR-520h hsa-miR-524-5p hsa-miR-526b-5p hsa-miR-527 hsa-miR-548ah-5p hsa-miR-548e-5p hsa-miR-548q hsa-miR-548s hsa-miR-561-3p hsa-miR-567 hsa-miR-5682 hsa-miR-5696 hsa-miR-5702 hsa-miR-578 hsa-miR-579-3p hsa-miR-582-5p hsa-miR-607 hsa-miR-615-3p hsa-miR-642a-5p hsa-miR-6503-5p hsa-miR-652-3p hsa-miR-664b-3p hsa-miR-6734-3p hsa-miR-6741-5p
hsa-miR-675-3p hsa-miR-6751-5p hsa-miR-6752-5p hsa-miR-6756-3p hsa-miR-6803-5p hsa-miR-6833-5p hsa-miR-6835-5p hsa-miR-6838-5p hsa-miR-6842-5p hsa-miR-6853-3p hsa-miR-6871-3p hsa-miR-6886-3p hsa-miR-7110-5p hsa-miR-7154-5p hsa-miR-7844-5p hsa-miR-8060 hsa-miR-8063 hsa-miR-874-3p hsa-miR-9-5p hsa-miR-938 hsa-miR-98-5p

microRNA set: positive regulation of protein localization (GO:1903829)
